DNAJC9 (Homo sapiens): relations recorded in MSigDB transcription factor motif sets

DNAJC9 has its expression controlled by CREB1; E2F1; E2F4; E4F1; RB1; TFDP1; TFDP2.